# ZNF311 (zinc finger protein 311)

Organism: Homo sapiens
Source: ChEA3, Enrichr query co-occurrence library
Content: the 300 genes that most often appear with the factor in gene lists submitted for enrichment analysis

Co-occurring genes (289):
EGR1, HOOK2, DLEC1, AURKB, PTPRN2, SCAND3, PTP4A3, PXDN, TNXB, PCDHGA5, SMIM29, IER3, FGFR1, CHD6, LHFPL3, HHAT, CXCL10, NCOA3, BHLHE40, LRIG1, PLPPR3, DDR2, SLC7A11, NEURL1, CYP21A2,
ETS1, OSER1, TXNIP, CPA4, FZD9, DUSP4, GDF15, LGALS12, NFIA, VSIG2, KLF4, DHX8, GATD3, CADPS2, DUSP6, SHANK2, ATF3, THBS1, HOOK1, PDE4B, IFI16, IFI44L, MEIS1, MAFB, MOCOS,
PCDHB16, HOXC4, GADD45B, GABBR1, COLEC11, ABTB3, NRXN3, TRIM27, BMP4, PSMB9, MECOM, CELSR1, ABCB1, MLF2, MYOM2, STC2, CCN2, CCL2, LGALS3BP, KCNMA1, ZNF300, SOX2, BST2, DCLK1, CHEK2,
ARRDC4, SORBS2, PRDM1, IFIT1, VCAN, SHISA2, HOXA5, NTM, NR5A2, LOXL2, NAV2, CHRM3, H2AC6, ATP8A2, TBX3, COL4A2, EPSTI1, H2BC5, PBX1, NR4A2, TINAGL1, NRP1, MICB, POPDC1, SOCS2,
TNS3, H1-2, NR2F1, CFB, DDAH2, IFI6, CDH4, PRDM16, SDK1, CCND1, DPYSL2, PKIB, BCL11A, TMEM132B, PMEPA1, TGFB2, FAT1, MX1, DDR1, NES, NFE2L3, ZFHX3, DDIT4, SMOC1, PGF,
SEC14L2, DUSP5, RIPOR2, NFIB, ICAM1, FOS, LONP1, IFIT3, ZNF184, AHNAK, DNER, LPAR1, AKAP12, SPOCK1, GASK1B, EFNA1, HERC5, CXCL12, ADM, ANK1, IRS2, GRIK5, IGFBP3, ID2, EGFLAM,
ABLIM1, CDKN1A, SERPINB8, FMO4, VCAM1, POLR1G, TENM2, EBF1, ID4, FST, KIF26B, FHL2, CASZ1, RUNX3, SLIT2, MGMT, SLC7A5, SNAI2, SEC14L3, ZNF608, OAS1, CEBPB, KCNMB3, PDGFRA, CREB5,
MSX2, SMOC2, EFNA5, CYP1B1, ARHGAP42, ISG20, NFATC1, CFLAR, SLC16A14, MEIS2, TOX, MAD1L1, CPAMD8, SYTL2, CDH13, CSGALNACT1, SFRP1, THRB, PARP9, CRIM1, TRIM26, PPP2R2B, TFAP2A, NREP, PAX6,
IFI44, JUN, DIP2C, ST3GAL1, MX2, KDR, ALDH1A3, CD44, FBN1, DHRS3, CNTNAP2, BCL11B, FOXC1, CACNA2D3, LOX, MAP1B, CBFA2T3, COL5A1, CENPE, HIVEP3, CDK6, NR2F2, PKN1, STOX2, SGK1,
KLF6, ANGPTL4, DST, FN1, TNS1, IFIH1, MAML3, MSX1, INPP4B, TLR3, CLSTN2, PMEL, GRB10, C1QTNF1, CYRIA, PCDH9, MYO10, MATN2, PARP14, RPS6KA2, NOTCH4, COL6A3, TRAF3, NR4A3, CACNA1A,
PLXND1, MAF, COL12A1, ARRDC3, WNT5A, LTBP1, SVIL, ZNF667, GLI2, MRTFA, JAG1, RORA, ISG15, COL1A2, ANO1, TRANK1, ESR1, EGFR, PRKCA, METAP2, ZNF334, ZNF610, SERPINE1, MYBL2, ACKR3,
LMO2, SPRY1, ERRFI1, FOSB, RGMA, NRG1, HYAL1, CMPK2, FAM50B, COL11A2, C3, NEDD4L, CD74, DKK1
